DINOPROST
Homo sapiens, Probes & Drugs

Targets (8):
- PTGFR (prostaglandin F receptor): biochemical pActivity 7.9
- PTGER2 (prostaglandin E receptor 2): biochemical pActivity 6.02
- HPGDS (hematopoietic prostaglandin D synthase): biochemical pActivity 6.06
- SLCO2A1 (solute carrier organic anion transporter family member 2A1): biochemical pActivity 6.2
- PTGDR (prostaglandin D2 receptor): biochemical pActivity 6.16
- PTGER1 (prostaglandin E receptor 1): biochemical pActivity 6.26
- PTGER3 (prostaglandin E receptor 3): biochemical pActivity 7.42
- PTGER4 (prostaglandin E receptor 4): biochemical pActivity 6.54
